# Microtubule associated tyrosine carboxypeptidase family (MATCAP)

Organism: Homo sapiens
Source: HGNC gene groups

References: PMID:35482892, PMID:37703372.

Members (2):
- MATCAP1 (microtubule associated tyrosine carboxypeptidase 1)
- MATCAP2 (microtubule associated tyrosine carboxypeptidase 2)

Identifier: HGNC group 3665
Parent terms: subgroup of Tubulin carboxypeptidase families
